Organism: Homo sapiens
Source: miEAA, NPInter mature

microRNAs (3):
hsa-miR-154-3p hsa-miR-371a-3p hsa-miR-487a-3p

microRNA set: NONHSAG009002
